# LARP4B

Organism: Homo sapiens
Source: miEAA, NPInter mature

microRNAs (109):
- hsa-miR-600
- hsa-miR-526a-5p
- hsa-miR-367-3p
- hsa-miR-10a-3p
- hsa-miR-520c-3p
- hsa-miR-4264
- hsa-miR-92a-1-5p
- hsa-miR-1267
- hsa-miR-3173-3p
- hsa-miR-590-3p
- hsa-miR-195-3p
- hsa-miR-148b-3p
- hsa-miR-144-3p
- hsa-miR-3134
- hsa-miR-506-3p
- hsa-miR-2115-3p
- hsa-miR-190a-5p
- hsa-miR-28-3p
- hsa-miR-374a-3p
- hsa-miR-4325
- hsa-miR-3139
- hsa-miR-935
- hsa-miR-346
- hsa-miR-4273
- hsa-miR-519a-3p
- hsa-miR-4282
- hsa-miR-3120-3p
- hsa-miR-1290
- hsa-miR-33a-3p
- hsa-miR-653-5p
- hsa-miR-361-3p
- hsa-miR-548n
- hsa-miR-421
- hsa-miR-302a-3p
- hsa-miR-497-3p
- hsa-miR-1264
- hsa-miR-4314
- hsa-miR-182-3p
- hsa-miR-7-1-3p
- hsa-miR-126-3p
- hsa-miR-511-5p
- hsa-miR-629-3p
- hsa-miR-200b-3p
- hsa-miR-2116-3p
- hsa-miR-302b-3p
- hsa-miR-302d-3p
- hsa-miR-522-3p
- hsa-miR-708-3p
- hsa-miR-655-3p
- hsa-miR-582-3p
- hsa-miR-519b-3p
- hsa-miR-1231
- hsa-miR-626
- hsa-miR-369-3p
- hsa-miR-551b-3p
- hsa-miR-216a-3p
- hsa-miR-924
- hsa-miR-545-3p
- hsa-miR-4324
- hsa-miR-549a-3p
- hsa-miR-519c-3p
- hsa-miR-505-3p
- hsa-miR-3163
- hsa-miR-190b-5p
- hsa-miR-548l
- hsa-miR-4299
- hsa-miR-379-3p
- hsa-miR-4465
- hsa-miR-498-5p
- hsa-miR-523-3p
- hsa-miR-26a-2-3p
- hsa-miR-1193
- hsa-miR-139-3p
- hsa-miR-7-2-3p
- hsa-miR-381-3p
- hsa-miR-16-1-3p
- hsa-miR-518d-3p
- hsa-miR-518e-3p
- hsa-miR-543
- hsa-miR-548x-3p
- hsa-miR-3156-5p
- hsa-miR-101-3p
- hsa-miR-432-3p
- hsa-miR-3191-3p
- hsa-miR-33b-3p
- hsa-miR-1297
- hsa-miR-29a-3p
- hsa-miR-26b-3p
- hsa-miR-622
- hsa-miR-374b-3p
- hsa-miR-342-3p
- hsa-miR-135b-3p
- hsa-miR-3167
- hsa-miR-300
- hsa-miR-124-3p
- hsa-miR-889-3p
- hsa-miR-32-3p
- hsa-miR-374c-5p
- hsa-miR-337-3p
- hsa-miR-335-3p
- hsa-miR-296-3p
- hsa-miR-3074-3p
- hsa-miR-637
- hsa-miR-3065-3p
- hsa-miR-1305
- hsa-miR-548d-3p
- hsa-miR-4272
- hsa-miR-609
- hsa-miR-518f-3p
